Set: spinocerebellar ataxia
Species: Homo sapiens
Database: Enrichr library OMIM Disease
Set type: genes associated with a disease
Resource: http://www.omim.org/downloads

Genes (33):
- AFG3L2 (AFG3 like matrix AAA peptidase subunit 2)
- ATP2B3 (ATPase plasma membrane Ca2+ transporting 3)
- ATXN1 (ataxin 1)
- ATXN10 (ataxin 10)
- ATXN2 (ataxin 2)
- ATXN7 (ataxin 7)
- ATXN8OS (ATXN8 opposite strand lncRNA)
- CACNA1A (calcium voltage-gated channel subunit alpha1 A)
- CLA3 (cerebellar ataxia 3 (cerebellar parenchyma disorder 1))
- COQ8A (coenzyme Q8A)
- FGF14 (fibroblast growth factor 14)
- ITPR1 (inositol 1,4,5-trisphosphate receptor type 1)
- KCNC3 (potassium voltage-gated channel subfamily C member 3)
- KCND3 (potassium voltage-gated channel subfamily D member 3)
- PDYN (prodynorphin)
- PLEKHG4 (pleckstrin homology and RhoGEF domain containing G4)
- PMPCA (peptidase, mitochondrial processing subunit alpha)
- PNPT1 (polyribonucleotide nucleotidyltransferase 1)
- POLG (DNA polymerase gamma, catalytic subunit)
- PPP2R2B (protein phosphatase 2 regulatory subunit Bbeta)
- PRKCG (protein kinase C gamma)
- SCA20 (spinocerebellar ataxia 20)
- SCAR3 (spinocerebellar ataxia, autosomal recessive 3)
- SCAX5 (Spinocerebellar ataxia, X-linked 5)
- SPTBN2 (spectrin beta, non-erythrocytic 2)
- SYNE1 (spectrin repeat containing nuclear envelope protein 1)
- TBP (TATA-box binding protein)
- TDP1 (tyrosyl-DNA phosphodiesterase 1)
- TPP1 (tripeptidyl peptidase 1)
- TTBK2 (tau tubulin kinase 2)
- TWNK (twinkle mtDNA helicase)
- VPS13D (vacuolar protein sorting 13 homolog D)
- ZNF592 (zinc finger protein 592)
